Organism: Homo sapiens
Source: GenCC gene-disease validity submissions

Genes (1):
- DNAAF19 (dynein axonemal assembly factor 19): moderate (autosomal recessive, Ambry Genetics); definitive (autosomal recessive, ClinGen) PMID:22581229 PMID:25877373; strong (autosomal recessive, Labcorp Genetics (formerly Invitae)) PMID:22581229 PMID:30067075; definitive (autosomal recessive, G2P) PMID:22581229

Disease: primary ciliary dyskinesia 17
Identifier: MONDO:0013854
